Cell type: Stem cells, Intestine
Species: Mus musculus
Database: singleCellBase
Subtypes: Proliferating or stem cells
Papers: Single-cell RNA sequencing analysis reveals alginate oligosaccharides preventing chemotherapy-induced mucositis | Self-organization and symmetry breaking in intestinal organoid development | Ketone body signaling mediates intestinal stem cell homeostasis and adaptation to diet | Phenotypic landscape of intestinal organoid regeneration
Tissue: Intestine

Markers, PMID 31900405 (2):
- Olfm4 (olfactomedin 4)
- Slc12a2 (solute carrier family 12, member 2)

Markers, PMID 31019299 (1):
- Olfm4 (olfactomedin 4)

Markers, PMID 31442404 (5):
Pdgfa, Kcne3, Hes1, Jaml, Clca4

Markers, PMID 31900405 (2):
Slc12a2 Tubb5

Markers, PMID 33029001 (6):
- Gkn3 (gastrokine 3)
- Olfm4 (olfactomedin 4)
- Ascl2 (achaete-scute family bHLH transcription factor 2)
- Axin2 (axin 2)
- Lgr5 (leucine rich repeat containing G protein coupled receptor 5)
- Slc12a2 (solute carrier family 12, member 2)
